Set: Retinal Artery Occlusion
Species: Homo sapiens
Database: Harmonizome dataset DisGeNET Gene-Disease Associations
Link: https://www.disgenet.org/browser/0/1/0/C0035302
Set type: disease
Association: gene-disease associations curated from genetic association studies
Measurement: genetic association by data aggregation from genome-wide association and other genetic association studies

Genes (9):
- CD320 (CD320 molecule)
- CYP1B1 (cytochrome P450 family 1 subfamily B member 1)
- F2 (coagulation factor II, thrombin)
- F5 (coagulation factor V)
- IL10 (interleukin 10)
- IL6 (interleukin 6)
- MTHFR (methylenetetrahydrofolate reductase)
- MYOC (myocilin)
- PLXNA2 (plexin A2)
